Cell type: Vascular endothelial cell, Undefined
Species: Homo sapiens
Database: CellMarker 2.0
Cell Ontology: CL:0000115
Papers: Podocyte development, disease, and stem cell. Kidney international 2019 (PMID 31420196)
Tissue: Undefined
Condition: normal

Marker genes (1):
- PECAM1 (platelet and endothelial cell adhesion molecule 1): reported as CD31; review (PMID 31420196)
